Relations of Homo sapiens GIP in MSigDB transcription factor motif sets, through Pathway Commons

GIP has its expression controlled by GATA1; NF1; POU3F2.